# blood vessel endothelial cell, allen brain

Organism: Homo sapiens
Source: Human Reference Atlas ASCT+B tables
Organ: allen brain

Gene markers (6):
MECOM, VEGFC, BTNL9, PDLIM1, RAMP3, CLDN5
